mitochondrial complex IV deficiency nuclear type 16
Danio rerio, Alliance of Genome Resources disease annotations

A COX deficiency, benign infantile mitochondrial myopathy that has material basis in homozygous mutation in the COX4I1 gene on chromosome 16q24.1.

Identifier: DOID:0070501
Synonyms: COX4I1-RELATED CONDITION; MC4DN16
Parent terms: is a autosomal recessive disease; is a COX deficiency, benign infantile mitochondrial myopathy
Evidence codes: IEA electronic annotation

Associated genes (1):
- cox4i1 (cytochrome c oxidase subunit 4I1): implicated via orthology, IEA based on COX4I1 (Hsa)
